# Glycolysis

Organism: Rattus norvegicus
Source: SMPDB, Enrichment Map gene sets
Note: members projected from human orthologs

Genes (9):
- Aldoart2 (aldolase 1 A, retrogene 2)
- Eno1 (enolase 1)
- Galm (galactose mutarotase)
- Gpi (glucose-6-phosphate isomerase)
- Pfkp (phosphofructokinase, platelet)
- Pgam2 (phosphoglycerate mutase 2)
- Pkm (pyruvate kinase M1/2)
- Slc2a1 (solute carrier family 2 member 1)
- Tpi1l2 (triosephosphate isomerase 1 like 2)

Identifier: SMP0087391
